Organism: Rattus norvegicus
Source: Alliance of Genome Resources disease annotations
Evidence codes: IEA electronic annotation

Associated genes (1):
- Pdgfrb (platelet derived growth factor receptor beta): implicated via orthology, IEA based on PDGFRB (Hsa)

Disease: infantile myofibromatosis 1
An infantile myofibromatosis that has material basis in heterozygous mutation in the PDGFRB gene on chromosome 5q32.
Identifier: DOID:0070666
Synonyms: IMF1
Parent terms: is a autosomal dominant disease; is a infantile myofibromatosis
